MCHR1 (Homo sapiens): relations recorded in MSigDB transcription factor motif sets

MCHR1 has its expression controlled by MYOD1; PITX2.